Gene list: Norovirus Hu/GII.4/New Orleans/2010/USA VP1
Species: Homo sapiens
Database: Enrichr library Virus-Host PPI P-HIPSTer 2020
Set type: human proteins that interact, or are predicted to interact, with a virus or viral protein
Resource: http://phipster.org/

Genes (55):
- AP2A1 (adaptor related protein complex 2 subunit alpha 1)
- APP (amyloid beta precursor protein)
- ARHGEF4 (Rho guanine nucleotide exchange factor 4)
- ATM (ATM serine/threonine kinase)
- B2M (beta-2-microglobulin)
- BAG3 (BAG cochaperone 3)
- BRCA1 (BRCA1 DNA repair associated)
- CD8A (CD8 subunit alpha)
- CDK2 (cyclin dependent kinase 2)
- CSNK2A1 (casein kinase 2 alpha 1)
- CTNNB1 (catenin beta 1)
- EGFR (epidermal growth factor receptor)
- EP300 (EP300 lysine acetyltransferase)
- ERBB2 (erb-b2 receptor tyrosine kinase 2)
- ERBB3 (erb-b2 receptor tyrosine kinase 3)
- EZR (ezrin)
- FLNA (filamin A)
- FN1 (fibronectin 1)
- GRB2 (growth factor receptor bound protein 2)
- GRK2 (G protein-coupled receptor kinase 2)
- HLA-A (major histocompatibility complex, class I, A)
- IGSF8 (immunoglobulin superfamily member 8)
- ITGA4 (integrin subunit alpha 4)
- KIR3DS1 (killer cell immunoglobulin like receptor, three Ig domains and short cytoplasmic tail 1)
- LGALS1 (galectin 1)
- LILRB1 (leukocyte immunoglobulin like receptor B1)
- LILRB2 (leukocyte immunoglobulin like receptor B2)
- MSN (moesin)
- NFKB1 (nuclear factor kappa B subunit 1)
- NPM1 (nucleophosmin 1)
- PFAS (phosphoribosylformylglycinamidine synthase)
- PIK3R1 (phosphoinositide-3-kinase regulatory subunit 1)
- PSMB6 (proteasome 20S subunit beta 6)
- RELA (RELA proto-oncogene, NF-kB subunit)
- SFN (stratifin)
- SQSTM1 (sequestosome 1)
- SRC (SRC proto-oncogene, non-receptor tyrosine kinase)
- STAT1 (signal transducer and activator of transcription 1)
- STAT3 (signal transducer and activator of transcription 3)
- SUMO1 (small ubiquitin like modifier 1)
- SUMO2 (small ubiquitin like modifier 2)
- TARS1 (threonyl-tRNA synthetase 1)
- TERF1 (telomeric repeat binding factor 1)
- TERF2 (telomeric repeat binding factor 2)
- THBS1 (thrombospondin 1)
- TRIM21 (tripartite motif containing 21)
- UBC (ubiquitin C)
- UBD (ubiquitin like modifier D)
- VCAM1 (vascular cell adhesion molecule 1)
- YWHAB (tyrosine 3-monooxygenase/tryptophan 5-monooxygenase activation protein beta)
- YWHAE (tyrosine 3-monooxygenase/tryptophan 5-monooxygenase activation protein epsilon)
- YWHAG (tyrosine 3-monooxygenase/tryptophan 5-monooxygenase activation protein gamma)
- YWHAH (tyrosine 3-monooxygenase/tryptophan 5-monooxygenase activation protein eta)
- YWHAQ (tyrosine 3-monooxygenase/tryptophan 5-monooxygenase activation protein theta)
- YWHAZ (tyrosine 3-monooxygenase/tryptophan 5-monooxygenase activation protein zeta)
